Organism: Drosophila melanogaster
Source: Gene Ontology annotations
Aspect: molecular function
Evidence codes: IBA biological aspect of ancestor; IDA direct assay; IEA electronic annotation; IMP mutant phenotype

Genes annotated directly (5):
- Abp1 (Actin binding protein 1): enables, IDA PMID:22467854
- bnk (bottleneck): enables, IDA PMID:24798734
- RhoGAP15B (Rho GTPase activating protein at 15B): enables, IEA; IBA
- snz (snazarus): enables, IMP PMID:31422916
- step (steppke): enables, IDA PMID:26556630

GO term: phosphatidylinositol-3,4,5-trisphosphate binding
Binding to phosphatidylinositol-3,4,5-trisphosphate, a derivative of phosphatidylinositol in which the inositol ring is phosphorylated at the 3', 4' and 5' positions.
Identifier: GO:0005547
Synonyms: PIP3 binding
Parent terms: is a anion binding; is a phosphatidylinositol phosphate binding
